Relations of Homo sapiens SMAD6 in curated interaction databases, through Pathway Commons

SMAD6 interacts with ACTR1B (BioGRID) [PMID 9436979]; ACVR1 (BioGRID) [PMID 20663871, 23455153]; ACVR1B (BioGRID) [PMID 20663871]; ACVR2B (BioGRID) [PMID 20663871]; ARK2C (IntAct/DIP) [PMID 23610558]; AXIN1 (HPRD) [PMID 16601693]; BAMBI (BioGRID) [PMID 19758997]; BMPR1A (BioGRID) [PMID 20663871]; BMPR1B (BIND/BioGRID/HPRD) [PMID 9436979, 11483516, 15761153]; BMPR2 (BioGRID) [PMID 20663871]; BPIFA1 (BioGRID) [PMID 24850914]; CHRM5 (IntAct/BioGRID) [PMID 28298427]; CTBP1 (BioGRID) [PMID 14645520, 24850914]; CTBP2 (BioGRID) [PMID 24850914]; CUL2 (IntAct/BioGRID) [PMID 21145461]; ELAVL1 (BioGRID) [PMID 19322201]; FKBP1A (IntAct) [PMID 16720724]; HNRNPH1 (BioGRID) [PMID 26760575]; HOXC8 (BioGRID/HPRD) [PMID 10722652]; ITCH (BioGRID) [PMID 24850914]; KPNA2 (BioGRID) [PMID 24850914]; LYZ (BioGRID) [PMID 24850914]; MAP3K7 (BioGRID/HPRD) [PMID 10748100, 11737269]; MAPK6 (IntAct/BioGRID) [PMID 21900206]; MYD88 (BioGRID) [PMID 21897371].
SMAD6 interacts with NASP (BioGRID) [PMID 24850914]; NEDD4 (BioGRID) [PMID 15496141]; NEDD4L (BioGRID) [PMID 24850914]; PELI1 (BioGRID) [PMID 16951688]; PIAS3 (BioGRID) [PMID 29950561]; PIAS4 (BioGRID) [PMID 12815042]; PIGR (BioGRID) [PMID 24850914]; PRKX (IntAct) [PMID 16491121]; RNF111 (BioGRID/HPRD) [PMID 14657019]; RPS27A (DIP) [PMID 23610558]; RPS6KA5 (IntAct/BioGRID) [PMID 21900206]; RUNX2 (IntAct/HPRD) [PMID 16299379]; SMAD1 (IntAct/BioGRID/HPRD) [PMID 9256479, 9436979, 11483516, 12857866]; SMAD2 (BioGRID) [PMID 9256479]; SMAD3 (HPRD) [PMID 16601693]; SMAD4 (BioGRID) [PMID 9256479, 15817471]; SMAD5 (BioGRID) [PMID 12857866]; SMAD7 (BioGRID/HPRD) [PMID 9256479, 16601693, 26555259]; SMURF1 (BIND/BioGRID/HPRD) [PMID 11278251, 15221015, 15761153, 17676934, 21897371, 28847510 and 1 more]; SMURF2 (BIND/IntAct/BioGRID/HPRD) [PMID 15221015, 15231748, 15761153, 24850914]; STAMBP (IntAct/BioGRID/HPRD) [PMID 11483516]; STRAP (BioGRID/HPRD) [PMID 10757800]; TAB1 (BioGRID/HPRD) [PMID 11737269]; TGFBR1 (BioGRID/HPRD) [PMID 9335505, 9436979, 20663871]; TNFAIP3 (BioGRID) [PMID 29720226].
SMAD6 interacts with TOB1 (HPRD) [PMID 12782279]; TSC22D1 (BioGRID) [PMID 21791611]; UBA52 (DIP) [PMID 23610558]; UBB (DIP) [PMID 23610558]; UBC (IntAct/DIP) [PMID 23610558]; UBE2O (IntAct/BioGRID) [PMID 23455153]; USP11 (BioGRID) [PMID 24850914]; USP15 (BioGRID) [PMID 24850914]; WWP1 (BioGRID) [PMID 15221015, 15359284, 24850914]; WWP2 (BioGRID) [PMID 24850914]; YAP1 (BioGRID) [PMID 12118366]; ZEB1 (BioGRID) [PMID 20514018].
SMAD6 is in a complex with HOXA9 (CORUM) [PMID 10722652]; HOXC8 (CORUM) [PMID 10722652].